# Proteinuria

Organism: Homo sapiens
Source: Harmonizome dataset HuGE Navigator Gene-Phenotype Associations
Set type: phenotype
Association: gene-phenotype associations by automated GWAS curation
Measurement: genetic association by text-mining

Genes (154):
ABCA1, ABCB1, ABCC2, ACACB, ACE, ACTN4, ADD1, ADD2, ADIPOQ, ADM, ADRB2, ADRB3, AGER, AGT, AGTR1, APOE, APOL1, B4GALNT2, BDKRB2, C1GALT1, C1GALT1C1, C3, CARS1, CCL2, CCL3,
CCL5, CCL7, CCR2, CCR7, CD14, CD300LG, CFHR5, CFI, CFTR, CNDP1, CNDP2, COL4A3, COL4A4, COL4A5, CTLA4, CX3CR1, CYBA, CYP11B2, CYP2C9, CYP3A4, CYP3A5, DCN, DEFA10P, DRD2, EDN1,
ENAH, ENPEP, ENPP1, ESR1, F12, F5, FCAR, FCGR3A, FCGR3B, FGA, FGB, FRMD3, GCLM, GJA4, GP1BA, GP6, GRN, GSTM1, GSTT1, GYS1, HFE, HLA-A, HLA-B, HLA-DQA1, HLA-DRB1,
HNF1A, HNF1B, HP, HTR2A, ICAM1, IL10, IL12A, IL18, IL1B, IL1R1, IL21, IL6, IRS1, ITGA2, ITGA2B, ITGA3, ITGB2, ITGB3, LIPC, LPL, LRP1, LTA, MMP12, MMP7, MMP9,
MOK, MPDU1, MPO, MTHFR, MTMR3, MTPAP, MTR, MYH9, NOS3, NPHS1, NPHS2, NPNT, NPPA, NPY, NR3C1, PDE5A, PGR, PLA2R1, PON1, PPARG, PPARGC1A, PRKCB, RBP4, SCGB1A1, SDC2,
SELE, SERPINA1, SERPINB7, SERPINE1, SLC12A3, SLC2A1, SORCS1, SPP1, ST6GALNAC2, STAT1, STAT4, TBX21, TFRC, TGFB1, THBD, TLR10, TLR4, TLR9, TNF, TNFAIP1, TNFRSF1B, TNFSF13, TPO, TRA, TRPC3,
TSC22D1, VDR, VEGFA, VKORC1
